GO term: ribonuclease MRP complex
Species: Mus musculus
Database: Gene Ontology annotations
Description: A ribonucleoprotein complex that contains an RNA molecule of the snoRNA family, and cleaves the rRNA precursor as part of rRNA transcript processing. It also has other roles: In S. cerevisiae it is involved in cell cycle-regulated degradation of daughter cell-specific mRNAs, while in mammalian cells it also enters the mitochondria and processes RNAs to create RNA primers for DNA replication.
Identifier: GO:0000172
Synonyms: ribonuclease mitochondrial RNA processing complex; RNase MRP complex
Parent terms: is a sno(s)RNA-containing ribonucleoprotein complex; is a endoribonuclease complex
Aspect: cellular component
Evidence codes: IBA biological aspect of ancestor; IEA electronic annotation; ISA sequence alignment; ISO sequence orthology; ISS sequence or structural similarity

Genes annotated directly (8):
- Pop4 (processing of precursor 4, ribonuclease P/MRP family, (S. cerevisiae)): part of, IEA; IBA; ISO
- Pop5 (processing of precursor 5, ribonuclease P/MRP family (S. cerevisiae)): part of, IBA; IEA; ISO; ISA PMID:11413139
- Rmp24 (ribonuclease MRP subunit p24): part of, ISS; IEA; ISO
- Rmp64 (ribonuclease MRP subunit p64): part of, ISS; IEA; ISO
- Rmrp (RNA component of mitochondrial RNAase P): part of, IEA
- Rpp25 (ribonuclease P/MRP 25 subunit): part of, IBA; IEA; ISO
- Rpp25l (ribonuclease P/MRP 25 subunit-like): part of, IBA
- Rpp40 (ribonuclease P 40 subunit): part of, IBA; IEA; ISO

Genes annotated directly: part of, IEA; ISO (5):
Rpp38, Pop7, Rpp14, Rpp30, Pop1
